toll-like receptor signaling pathway
Danio rerio, Gene Ontology annotations

The series of molecular signals initiated by a ligand binding to a toll-like receptor of a target cell. Toll-like receptors directly bind pattern motifs from a variety of microbial sources to initiate an innate immune response.

Identifier: GO:0002224
Synonyms: TLR signaling pathway; toll-like receptor signalling pathway
Parent terms: is a pattern recognition receptor signaling pathway
Child terms with annotated genes: MyD88-dependent toll-like receptor signaling pathway (4)
Aspect: biological process
Evidence codes: IBA biological aspect of ancestor; IDA direct assay; IEA electronic annotation; IGI genetic interaction

Genes annotated directly (6):
- tlr20.2 (toll-like receptor 20, tandem duplicate 2): involved in, IBA
- tlr20f (toll-like receptor 20f): involved in, IBA
- tlr21 (toll-like receptor 21): acts upstream of or within, IDA PMID:24282308 | involved in, IBA
- tlr5a (toll-like receptor 5a): acts upstream of or within, IGI with tlr5b PMID:29555749 | involved in, IEA; IBA
- tlr8b (toll-like receptor 8b): involved in, IBA
- tlr9 (toll-like receptor 9): acts upstream of or within, IDA PMID:24282308

Genes annotated directly: involved in, IEA (5):
chadla, tlr2, tlr4al, tlr4ba, tlr4bb

Further genes annotated to more specific terms (1):
myd88
